Organism: Mus musculus
Source: MSigDB 2026.2.Mm, GO biological process

Members (9):
- Ift80 (intraflagellar transport 80)
- Lrp6 (low density lipoprotein receptor-related protein 6)
- Mir154 (microRNA 154)
- Rnf213 (ring finger protein 213)
- Sfrp1 (secreted frizzled-related protein 1)
- Sfrp2 (secreted frizzled-related protein 2)
- Sfrp4 (secreted frizzled-related protein 4)
- Sfrp5 (secreted frizzled-related sequence protein 5)
- Znrf3 (zinc and ring finger 3)

Gene set: GOBP_NEGATIVE_REGULATION_OF_NON_CANONICAL_WNT_SIGNALING_PATHWAY
negative regulation of non-canonical Wnt signaling pathway
Exact source: GO:2000051
